# Cdc50p-Drs2p complex

Organism: Saccharomyces cerevisiae S288C
Source: Gene Ontology annotations
Aspect: cellular component
Evidence codes: IPI physical interaction

A protein complex that functions as a phospholipid-translocating P-Type ATPase. In budding yeast, this complex consists of Cdc50p and Drs2p proteins, and is involved in the trafficking of transport vesicles between the late Golgi and the early endosome.

Genes annotated directly (2):
- DRS2 (aminophospholipid-translocating P4-type ATPase DRS2): part of, IPI with CDC50 PMID:15090616
- CDC50 (aminophospholipid translocase regulatory protein CDC50): part of, IPI with DRS2 PMID:15090616

Identifier: GO:1990530
Parent terms: is a phospholipid-translocating ATPase complex
